lobar bronchus development
Homo sapiens, Gene Ontology annotations

The biological process whose specific outcome is the progression of a lobar bronchus from an initial condition to its mature state. This process begins with the formation of the lobar bronchus and ends with the mature structure. The lobar bronchus is the major airway within the respiratory tree that starts by division of the principal bronchi on both sides and ends at the point of its own subdivision into tertiary or segmental bronchi.

Identifier: GO:0060482
Parent terms: is a bronchus development
Aspect: biological process
Evidence codes: ISS sequence or structural similarity

Genes annotated directly (1):
- WNT7B (Wnt family member 7B): involved in, ISS
